[3H]GR65630
Homo sapiens, Probes & Drugs

Targets (5):
- HTR3A (5-hydroxytryptamine receptor 3A): antagonist; biochemical pActivity 8.96
- HTR3B (5-hydroxytryptamine receptor 3B): biochemical pActivity 8.79
- HTR3C (5-hydroxytryptamine receptor 3C): biochemical pActivity 8.79
- HTR3D (5-hydroxytryptamine receptor 3D): biochemical pActivity 8.79
- HTR3E (5-hydroxytryptamine receptor 3E): biochemical pActivity 8.79
